GO term: interleukin-34-mediated signaling pathway
Species: Rattus norvegicus
Database: Gene Ontology annotations
Description: The series of molecular signals initiated by interleukin-34 binding to its receptor on the surface of a target cell, and ending with the regulation of a downstream cellular process, e.g. transcription.
Identifier: GO:0061514
Parent terms: is a cytokine-mediated signaling pathway
Aspect: biological process
Evidence codes: ISO sequence orthology

Genes annotated directly (3):
- Il34 (interleukin 34): involved in, ISO
- Mapk1 (mitogen activated protein kinase 1): involved in, ISO
- Mapk3 (mitogen activated protein kinase 3): involved in, ISO
